ZNF319 (zinc finger protein 319)
Homo sapiens, ChEA3 tissue library, colon

Content: genes co-expressed with the factor in samples of this tissue

Co-expressed genes (300):
CNN2, XPO6, PACS1, PRMT2IP, COTL1, PPM1M, RIN3, ZNF467, XKR8, ZYX, ZDHHC18, MOB3A, DUSP7, RGS19, PPP1R18, AP5B1, PLEKHO2, SNN, TMEM121B, PLPPR2, CFP, FGR, PRAM1, ARRB2, PANX2,
DENND4B, TGFB1, JAML, PREX1, OSCAR, FMNL1, RASA3, LILRA1, ADAM8, HRH2, AMPD2, RNF166, PIK3CD, IMPDH1, AGER, AGAP2, MRTFA, MBOAT7, SIPA1, PBX2, CX3CR1, KIR3DL1, DGKZ, MYO1F, P2RY13,
CDC42SE1, ANKRD13D, S1PR4, RP4-669L17.8, RASGRP4, NFAM1, NCF1B, GPSM3, MNDA, C11orf21, LTB4R, ZNF746, GLT1D1, SIGLEC5, ADGRE3, TREML2, FUT7, NOD2, ITGAX, IQSEC1, PLCB2, RARA, TBKBP1, LILRA2, FLOT2,
NCF2, GRK6, BCL6, NME8, STK10, FGD3, FAM78A, RASSF2, NFE2, TLR8, TSPAN32, IRF5, LILRB3, SELL, WAS, CORO1A, GNAI2, TNFRSF10C, HCK, RUNX3, SAP25, LCP1, FCHO1, APBB1IP, RP11-229P13.27,
CXCR1, GIMAP1-GIMAP5, ARHGAP30, ITGAM, ARHGAP45, PCP2, NRGN, CLEC12A, CBFA2T3, SH2B2, VSIR, CDKN2D, SH2D3C, LRRK2, LLNLF-173C4.1, FPR1, PIK3R5, FOLR3, PILRA, SLC46A2, CMTM2, CPPED1, MAP3K3, LYN, LLNLF-173C4.2,
CCND3, LRRC25, OPRL1, GPR27, R3HDM4, SPI1, TEKTIP1, FRAT1, RIPOR2, CD300LB, CXCR2, ARHGEF1, ADGRG3, NCF1C, NLRC4, SHKBP1, RP11-34P13.15, NPRL3, LILRA6, ITGB2, ABTB1, FAM157A, MEGF9, S1PR5, LRRC4,
SLC25A37, PSTPIP1, C19orf38, ARL4C, ICAM3, ORAI1, VNN2, HK3, CLEC12B, ALOX12, RGS18, RHOG, THEMIS2, DENND5A, ATG16L2, RASGRP2, C10orf105, SLC2A6, TMEM71, MMP25, PIP4K2A, GYPC, RP4-576H24.2, ARHGDIB, CLEC4A,
CSF3R, CYTH4, FES, KCNAB2, RGS14, CCM2, OLIG1, P2RY8, NATD1, TRBV7-9, MMP17, OR7E110P, TBC1D10C, TBL1X, SIGLEC9, HCLS1, CD300A, SLC12A9, ABCA7, SIRPB1, TCF7, TNFRSF1B, ARHGAP25, CBL, DPEP2,
ALPL, MLC1, PHOSPHO1, RGL2, DEF8, LPAR2, VAV1, DHX34, PARVG, MAP4K2, LILRB2, FCN1, S100A9, TUBB1, FCGR3A, EOMES, TTC24, GZMM, CSK, MYO1G, C11orf68, RP11-206L10.2, EVI2B, LRCH4, PKN1,
RP11-1094M14.8, NCF1, FBXO7, ARHGAP9, PSTPIP2, ROPN1L, LDB1, ST20, TLR6, PTCRA, NTNG2, HLA-C, GATA3, OR52K3P, KLRF1, ADCY7, TRBV7-7, LILRA5, BIN2, TRBV4-1, SEMA4D, TRGC1, LAPTM5, ADGRE5, LAT2,
NLRP1, KLHL22, NAMPTP1, KIAA0930, LST1, HLA-E, ARAP1, GAB3, LRFN1, FCMR, RFLNB, TREML1, TRAV8-1, PADI4, PHC2, SASH3, CD244, SELPLG, RAC2, SLC19A1, LY6G6F, LSM10, CRTC2, ITGAL, PTPRC,
IL17RA, RASSF5, RAB37, FFAR2, TRAV12-1, RASAL3, SIRPB2, PGLYRP1, ATP6V1B2, LINGO3, SH2D1B, CD37, TBX21, DEF6, PGS1, LSP1, DHRS13, CD48, TBC1D25, CDH23, TRAV8-4, CNPY3, FITM1, SOFU1, TCAP
